PTF1A related regulatory pathway
Homo sapiens, miEAA, miRPathDB WikiPathways mature

microRNAs (5):
hsa-miR-101-3p, hsa-miR-9-3p, hsa-miR-4474-3p, hsa-miR-181a-5p, hsa-miR-3973
